Monocytosis
Homo sapiens, Harmonizome dataset DisGeNET Gene-Disease Associations

An increased number of circulating monocytes. (Human Phenotype Ontology, HP_0012311)

Link: https://www.disgenet.org/browser/0/1/0/C0085702
Set type: disease
Association: gene-disease associations curated from genetic association studies
Measurement: genetic association by data aggregation from genome-wide association and other genetic association studies

Genes (60):
- TP53 (tumor protein p53)
- ELANE (elastase, neutrophil expressed)
- SLC35A2 (solute carrier family 35 member A2)
- EGR1 (early growth response 1)
- RUNX1 (RUNX family transcription factor 1)
- ITGAX (integrin subunit alpha X)
- CRP (C-reactive protein)
- TNF (tumor necrosis factor)
- FLT3 (fms related receptor tyrosine kinase 3)
- DTL (denticleless E3 ubiquitin protein ligase adapter)
- TREM1 (triggering receptor expressed on myeloid cells 1)
- SRP54 (signal recognition particle 54)
- ETV6 (ETS variant transcription factor 6)
- HCRT (hypocretin neuropeptide precursor)
- MOK (MOK protein kinase)
- APOA1 (apolipoprotein A1)
- BCR (BCR activator of RhoGEF and GTPase)
- DYM (dymeclin)
- G6PC3 (glucose-6-phosphatase catalytic subunit 3)
- MYC (MYC proto-oncogene, bHLH transcription factor)
- TEK (TEK receptor tyrosine kinase)
- IL10 (interleukin 10)
- CD14 (CD14 molecule)
- FCGR3A (Fc gamma receptor IIIa)
- FCGR3B (Fc gamma receptor IIIb)
- IL23A (interleukin 23 subunit alpha)
- ABL1 (ABL proto-oncogene 1, non-receptor tyrosine kinase)
- IL3 (interleukin 3)
- AGT (angiotensinogen)
- BCL2 (BCL2 apoptosis regulator)
- NPM1 (nucleophosmin 1)
- TCIRG1 (T cell immune regulator 1, ATPase H+ transporting V0 subunit a3)
- GFI1 (growth factor independent 1 transcriptional repressor)
- ADH1B (alcohol dehydrogenase 1B (class I), beta polypeptide)
- CDH2 (cadherin 2)
- TET2 (tet methylcytosine dioxygenase 2)
- FCGR2B (Fc gamma receptor IIb)
- CCL8 (C-C motif chemokine ligand 8)
- IL17A (interleukin 17A)
- PTPN11 (protein tyrosine phosphatase non-receptor type 11)
- NRAS (NRAS proto-oncogene, GTPase)
- CCR2 (C-C motif chemokine receptor 2)
- DDX41 (DEAD-box helicase 41)
- KRAS (KRas proto-oncogene, GTPase)
- ITGAM (integrin subunit alpha M)
- SLC2A1 (solute carrier family 2 member 1)
- CSF2 (colony stimulating factor 2)
- SF3B1 (splicing factor 3b subunit 1)
- OSCP1 (organic solute carrier partner 1)
- MTTP (microsomal triglyceride transfer protein)
- KMT2A (lysine methyltransferase 2A)
- NR4A3 (nuclear receptor subfamily 4 group A member 3)
- CNTNAP1 (contactin associated protein 1)
- MLXIPL (MLX interacting protein like)
- AGER (advanced glycosylation end-product specific receptor)
- PTPN7 (protein tyrosine phosphatase non-receptor type 7)
- IL6 (interleukin 6)
- JAK2 (Janus kinase 2)
- CX3CR1 (C-X3-C motif chemokine receptor 1)
- SRSF2 (serine and arginine rich splicing factor 2)
